# TNK1 (tyrosine kinase non receptor 1)

Organism: Homo sapiens
Source: PTMsigDB
Category: kinase substrate sites from in vitro kinase-to-phosphosite screens

Substrates and sites (70):
- ANXA5 (annexin A5): Y94
- PTPN1 (protein tyrosine phosphatase non-receptor type 1): Y46
- SUGT1 (SGT1 assembly cochaperone of MIS12 kinetochore complex): Y245
- PSMA2 (proteasome 20S subunit alpha 2): Y76; Y57
- HNRNPH1 (heterogeneous nuclear ribonucleoprotein H1): Y276
- MYO1E (myosin IE): Y961
- NMT1 (N-myristoyltransferase 1): Y37
- HNRNPA2B1 (heterogeneous nuclear ribonucleoprotein A2/B1): Y247
- ANXA2 (annexin A2): Y316
- H3-5 (H3.5 histone): Y41
- ACTR3 (actin related protein 3): Y16
- FLNA (filamin A): Y1632
- YRDC (yrdC N6-threonylcarbamoyltransferase domain containing): Y278
- FLVCR1 (FLVCR choline and heme transporter 1): Y22
- CTNND1 (catenin delta 1): Y257; Y334; Y335; Y241
- RANBP2 (RAN binding protein 2): Y11
- RFC2 (replication factor C subunit 2): Y34
- ATIC (5-aminoimidazole-4-carboxamide ribonucleotide formyltransferase/IMP cyclohydrolase): Y207
- RPL9 (ribosomal protein L9): Y180
- POLR2I (RNA polymerase II subunit I): Y111
- CEP170 (centrosomal protein 170): Y177
- BAG3 (BAG cochaperone 3): Y86; Y93
- WARS1 (tryptophanyl-tRNA synthetase 1): Y316
- STAT5B (signal transducer and activator of transcription 5B): Y682
- PSMC5 (proteasome 26S subunit, ATPase 5): Y113
- RBCK1 (RANBP2-type and C3HC4-type zinc finger containing 1): Y220
- RPL27 (ribosomal protein L27): Y49
- EIF5A (eukaryotic translation initiation factor 5A): Y69
- RIPOR1 (RHO family interacting cell polarization regulator 1): Y360
- MIER1 (MIER1 transcriptional regulator): Y195
- TUBB4A (tubulin beta 4A class IVa): Y310
- ADD1 (adducin 1): Y24
- PMM2 (phosphomannomutase 2): Y64
- CNOT1 (CCR4-NOT transcription complex subunit 1): Y1535
- CASC3 (CASC3 exon junction complex subunit): Y263
- HSP90B1 (heat shock protein 90 beta family member 1): Y401
- SCRIB (scribble planar cell polarity protein): Y1360
- LPP (LIM domain containing preferred translocation partner in lipoma): Y317
- CLINT1 (clathrin interactor 1): Y293; Y159
- HDLBP (high density lipoprotein binding protein): Y40
- USO1 (USO1 vesicle transport factor): Y655
- DSP (desmoplakin): Y28
- OSBP (oxysterol binding protein): Y767
- PLCG1 (phospholipase C gamma 1): Y1253
- HNRNPU (heterogeneous nuclear ribonucleoprotein U): Y506
- MCM5 (minichromosome maintenance complex component 5): Y403; Y248
- SEC16A (SEC16 homolog A, endoplasmic reticulum export factor): Y2015
- ADSL (adenylosuccinate lyase): Y21
- SRRM2 (serine/arginine repetitive matrix 2): Y2693
- RBM3 (RNA binding motif protein 3): Y117; Y129
- NAXE (NAD(P)HX epimerase): Y152
- CNOT12 (CCR4-NOT transcription complex subunit 12): Y918
- INPPL1 (inositol polyphosphate phosphatase like 1): Y190; Y886
- NCAPD2 (non-SMC condensin I complex subunit D2): Y1325
- SH2D4A (SH2 domain containing 4A): Y131
- YARS1 (tyrosyl-tRNA synthetase 1): Y134
- FKBP4 (FKBP prolyl isomerase 4): Y220
- EMD (emerin): Y161; Y167
- COPA (coat protein complex I subunit alpha): Y249; Y579
- STAT3 (signal transducer and activator of transcription 3): Y705
- HNRNPA3 (heterogeneous nuclear ribonucleoprotein A3): Y338
- TJP1 (tight junction protein 1): Y981; Y986
- UBA6 (ubiquitin like modifier activating enzyme 6): Y49
- PGAM1 (phosphoglycerate mutase 1): Y92
- EIF3C (eukaryotic translation initiation factor 3 subunit C): Y884
- PSMB5 (proteasome 20S subunit beta 5): Y133
- HNRNPR (heterogeneous nuclear ribonucleoprotein R): Y431
- SCAMP3 (secretory carrier membrane protein 3): Y35
- ROBO1 (roundabout guidance receptor 1): Y1014
- GARS1 (glycyl-tRNA synthetase 1): Y453
